Gene set: hsa-miR-603
Species: Homo sapiens
Database: Harmonizome dataset MiRTarBase microRNA Targets
Description: microRNA 603. microRNAs (miRNAs) are short (20-24 nt) non-coding RNAs that are involved in post-transcriptional regulation of gene expression in multicellular organisms by affecting both the stability and translation of mRNAs. miRNAs are transcribed by RNA polymerase II as part of capped and polyadenylated primary transcripts (pri-miRNAs) that can be either protein-coding or non-coding. The primary transcript is cleaved by the Drosha ribonuclease III enzyme to produce an approximately 70-nt stem-loop precursor miRNA (pre-miRNA), which is further cleaved by the cytoplasmic Dicer ribonuclease to generate the mature miRNA and antisense miRNA star (miRNA*) products. The mature miRNA is incorporated into a RNA-induced silencing complex (RISC), which recognizes target mRNAs through imperfect base pairing with the miRNA and most commonly results in translational inhibition or destabilization of the target mRNA. The RefSeq represents the predicted microRNA stem-loop. [provided by RefSeq, Sep 2009] (NCBI Entrez Gene Database, 693188)
Link: http://mirtarbase.mbc.nctu.edu.tw/php/detail.php?mirtid=MIRT004864
Set type: microRNA
Association: target gene-microRNA associations from low-throughput or high-throughput microRNA targeting studies
Measurement: association by data aggregation

Genes (1):
TRAPPC2B
